Transcription factor: GMEB2 (glucocorticoid modulatory element binding protein 2)
Species: Homo sapiens
Database: ChEA3 tissue library, hematopoietic
Content: genes co-expressed with the factor in samples of this tissue

Co-expressed genes (300):
RP11-74C1.2, ANTKMT, MTCO3P24, OR6C72P, MTND4LP19, GLI4, BRCC3, RHOT2, OSTCP6, RPS29P24, RPL36P19, SIRT7, MTND5P21, HMGB3P9, BCO1, TXNL4A, AC005102.1, AC004461.4, SLIT1, DCAF15, F8A1, VAMP2, BBS1, SLC25A10, NFU1P1,
FBRS, PLEKHM2, UPF3AP3, KDM2A, ASCL2, HNRNPL, FZR1, REXO1, MAP7D1, RP5-1009N12.1, HSBP1P1, STK10, NFATC4, RALY, SHLD1, MTHFD1P1, RP11-397A15.4, ANAPC2, RP11-341G5.2, SERTAD2, KLF13, OR2A20P, MYBL2, CIC, CSNK1D,
FURIN, ARL8A, RNPEPL1, UBE2M, UBALD1, NDOR1, KDM5C, STUB1, ZNF777, DNAJB2, TMEM259, CLASRP, FMNL1, PNPLA2, RAB35, ERF, LTB4R2, SBNO2, EHD1, RAB5C, ZNF598, RELT, RP11-274B21.5, GRK2, CABIN1,
AMPD3, NCOA5, PPP1R9B, CSNK1G2, NDUFB10, ELF4, ACAA1, MKNK2, ZNF385A, NOP53, UBQLN1, BRD2, CH17-258A22.4, SF1, KLF16, CHMP4B, ZC3H18, TEPSIN, ATXN2L, GRAMD1B, SCAF1, ARHGEF2, EFHD2, SH3BP5L, FZD10,
ULK1, H1-10, ABHD17A, MTCH1, USF2, MAFK, RNF166, ARHGDIA, YKT6, SBF1, EIF4H, GTPBP1, UBAP1, PPP6R1, MAPKAPK2, MARK2, PIM3, ATXN7L3, HMGN2P39, LEMD2, CHPF2, RP11-958N24.1, PCNX3, ZNF865, ARHGAP45,
CTD-2049O17.1, ISY1-RAB43, C6orf47, MEF2D, SF3A2, ANKRD11, MIDN, HNRNPUL1, SART1, DSCC1, MAPK8IP3, SRRM2, ZNF787, PKD1P1, TMEM184B, PRR12, JUND, MAFG, GRK6, PTPN23, PBX2, SCYL1, ZNF316, AKAP17A, PPAN-P2RY11,
PRRC2A, FOSL2, RAPGEF1, RPS6KA4, LIMD2, MGAT4B, TSSC4, CBX4, NEURL4, SDF4, SH3GLB2, DDX39B, CDK16, INPPL1, MYH9, PHF1, PPP1R15A, MTA2, TLE5, KMT2D, ATP6V0C, JUNB, RP11-1212A22.1, SUN2, ENO4,
PGAP6, PPP2CB, CANT1, RRS1, INO80E, WASH5P, DDX54, MAF1, CLCN7, PRR7, TNIP1, MAZ, SPI1, POFUT2, SNRNP70, UPF1, HLA-B, DNM2, APH1A, ILF3, LRRIQ3, AKT1, NSMF, CSRNP1, RARA,
SLC6A6, ZC3H12A, OSTCP4, KIF21B, PTBP1, FOXO4, SENP3, GABARAPL1, GRAMD4, DNAJC5, ATAD3A, KHSRP, LMF2, ZBTB7B, CLTA, PPP1R12C, TSC22D4, ARHGAP33, CENPB, SLC2A4RG, DHH, FREY1, MBD6, MTA1, GRINA,
TATDN2, EMD, CEP131, HSF1, ZZEF1, AC093162.5, TELO2, DOT1L, BAG6, TAOK2, INTS1, ATF4, TRAF4, SH2B1, ZC3H3, PES1, U2AF2, EWSR1, CRTC2, POLR2A, LENG8, OR51M1, CDC34, RBM38, SH3BP1,
EEF2, USP20, AKAP8L, CLPTM1, SMARCA4, OGFR, RIN3, COXFA4, RPS2, LRCH4, NCOR2, ARHGAP4, RELB, PHRF1, ZNF768, ARFGAP1, DGKZ, HDGF, CDKN2C, WDR81, CCAR2, FAM53B, HNRNPK, TP53I13, RBM42,
NUP62, ESRRA, STK40, PREX1, CCDC71L, SRCAP, KIFC2, ARHGEF1, GNB2, DVL1, ROR1, TRAPPC14, IQSEC1, TMEM86B, IRAK1, PPP3R1, MYO9B, RALGDS, UBA52, SREBF1, CDKN1B, PCBP1, ZNF628, KLHL42, MED15
